# HP_RECURRENT_PNEUMONIA

Organism: Homo sapiens
Source: MSigDB 2026.2.Hs, Human Phenotype Ontology

Recurrent pneumonia. An increased susceptibility to pneumonia as manifested by a history of recurrent episodes of pneumonia. [https://orcid.org/0000-0002-0736-9199, PMID:15750465]

Members (161):
IGKC, IGHM, RFX5, PIK3CD, KCNJ6, HYDIN, IL2RG, CCDC40, EGFR, NFKB1, GALNS, ARPC1B, DOCK8, TBX1, CYBB, IKZF2, CXCR4, CD247, WDR35, BLNK, GNPTAB, PLD4, ADA, STK36, CYBC1,
ODAD2, MAN2B2, COPZ1, RAC2, SFTPC, TNFRSF13B, TM2D3, PKP1, RFXANK, WAS, STAT5B, NFKB2, NME5, ALG12, PGM3, LMNB1, CD3E, CEBPE, DOT1L, MRAP, MOCS3, IFIH1, CD19, LTBP1, EXTL3,
LTBP4, ODAD1, POLA1, MEGF10, CCDC39, PURA, LEP, ZNF341, RNU4ATAC, SREBF1, SMARCD2, CAVIN1, TCF3, STAT3, ORC6, RNF125, PEPD, CFAP410, RNF168, NCF1, NKX2-1, STK4, CLPB, ERCC6, PKHD1,
SMPD1, RNU4-2, DDR2, DST, TBCD, ZBTB7A, SERPINH1, NCF2, CR2, DNAAF4, FMO3, LAT, AP3B1, RAC1, CYBA, BTK, WDR1, ZNFX1, UNC119, DOCK11, EFEMP2, CARMIL2, LRBA, RFXAP, ODAD4,
AASS, IKBKG, INPP4A, IDS, CLXN, IGLL1, FOXN1, STIM1, CD79B, CD27, SETBP1, B3GALT6, ALMS1, SMARCA2, MED25, VPS33A, DNAH11, IL21R, JAK3, IDH1, USP26, FCGR2A, FBXW7, DRC1, WDR19,
IGHG2, SLC35C1, TNFRSF11A, TONSL, TGFB1, SIAH1, IGBP1, FLT3LG, CD3D, NDC1, RNU6ATAC, COL11A2, IL6ST, MASP2, USB1, MTHFD1, IRF4, RFX7, TNFRSF13C, ELFN1, DOCK2, KPTN, SPINK5, DRC4, DZIP1L,
NBN, PLOD1, NHEJ1, FCHO1, CFTR, ICOS, ITPR3, RELB, C3, FBLN5, PTCRA

Exact source: HP:0006532
